K63-linked polyubiquitin modification-dependent protein binding
Bos taurus, Gene Ontology annotations

Binding to a protein upon poly-ubiquitination formed by linkages between lysine residues at position 63 in the target protein.

Identifier: GO:0070530
Parent terms: is a polyubiquitin modification-dependent protein binding
Aspect: molecular function
Evidence codes: IBA biological aspect of ancestor; IEA electronic annotation; ISS sequence or structural similarity

Genes annotated directly (10):
- MINDY2 (MINDY lysine 48 deubiquitinase 2): enables, IEA; ISS
- TAB2 (TGF-beta activated kinase 1 (MAP3K7) binding protein 2): enables, IBA; IEA
- RNF168 (ring finger protein 168): enables, ISS
- IKBKG (inhibitor of nuclear factor kappa B kinase regulatory subunit gamma): enables, IEA; ISS; IBA
- ZRANB3 (zinc finger RANBP2-type containing 3): enables, ISS; IEA
- RNF31 (ring finger protein 31): enables, IBA
- RNF169 (ring finger protein 169): enables, ISS; IEA
- SPRTN (SprT-like N-terminal domain): enables, ISS; IEA
- FAAP20 (FA core complex associated protein 20): enables, IBA; ISS
- ZRANB1 (zinc finger RANBP2-type containing 1): enables, IBA

Genes annotated directly: enables, IEA (9):
ASCC2 ATRIP OPTN PARP10 TAB3 TNIP2 UIMC1 WDR81 ZBTB1
